Cell type: Stem cell, Lung, Lung Cancer
Species: Homo sapiens
Database: CellMarker 2.0
Cell Ontology: CL:0000034
Papers: Br J Cancer. British journal of cancer 2019 (PMID 31523055) | Cancer Stem Cells-Origins and Biomarkers: Perspectives for Targeted Personalized Therapies. Frontiers in immunology 2020 (PMID 32849491)
Tissue: Lung
Condition: Lung Cancer

Marker genes (10):
- ALCAM (activated leukocyte cell adhesion molecule): reported as CD166; review (PMID 32849491)
- CD44 (CD44 molecule (IN blood group)): review (PMID 32849491)
- EPCAM (epithelial cell adhesion molecule): review (PMID 32849491)
- KLF4 (KLF transcription factor 4): experiment (PMID 31523055)
- MYC (MYC proto-oncogene, bHLH transcription factor): reported as c-Myc; experiment (PMID 31523055)
- NANOG (Nanog homeobox): experiment (PMID 31523055)
- PLAUR (plasminogen activator, urokinase receptor): reported as CD87; review (PMID 32849491)
- POU5F1 (POU class 5 homeobox 1): reported as OCT4; experiment (PMID 31523055)
- PROM1 (prominin 1): reported as CD133; review (PMID 32849491)
- THY1 (Thy-1 cell surface antigen): reported as CD90; review (PMID 32849491)
